# Male pseudohermaphroditism

Organism: Homo sapiens
Source: Human Phenotype Ontology gene annotations

Hermaphroditism refers to a discrepancy between the morphology of the gonads and that of the external genitalia. In male pseudohermaphroditism, the genotype is male (XY) and the external genitalia are imcompletely virilized, ambiguous, or complete female. If gonads are present, they are testes.

Genes with this phenotype in their diseases (42):
- DHX37 (DEAH-box helicase 37): Testicular regression syndrome (ORPHA:983, very frequent); 46,XY complete gonadal dysgenesis (ORPHA:242, very frequent)
- B9D2 (B9 domain containing 2): Meckel syndrome (ORPHA:564, occasional)
- COX7B (cytochrome c oxidase subunit 7B): Microphthalmia with linear skin defects syndrome (ORPHA:2556, occasional)
- AR (androgen receptor): partial androgen insensitivity syndrome (OMIM:312300)
- CYB5A (cytochrome b5 type A): methemoglobinemia type 4 (OMIM:250790); 46,XY difference of sex development due to isolated 17,20-lyase deficiency (ORPHA:90796, occasional)
- NDUFB11 (NADH:ubiquinone oxidoreductase subunit B11): Microphthalmia with linear skin defects syndrome (ORPHA:2556, occasional)
- HCCS (holocytochrome c synthase): Microphthalmia with linear skin defects syndrome (ORPHA:2556, occasional)
- DMRT1 (doublesex and mab-3 related transcription factor 1): 46,XY complete gonadal dysgenesis (ORPHA:242, very frequent)
- CBX2 (chromobox 2): 46,XY complete gonadal dysgenesis (ORPHA:242, very frequent)
- B9D1 (B9 domain containing 1): Meckel syndrome (ORPHA:564, occasional)
- HHAT (hedgehog acyltransferase): Chondrodysplasia-difference of sex development syndrome (ORPHA:1422, frequent); chondrodysplasia-pseudohermaphroditism syndrome (OMIM:600092, 1/1)
- TCTN3 (tectonic family member 3): Meckel syndrome (ORPHA:564, occasional)
- RPGRIP1 (RPGR interacting protein 1): Meckel syndrome (ORPHA:564, occasional)
- MKS1 (MKS transition zone complex subunit 1): Meckel syndrome (ORPHA:564, occasional)
- NR5A1 (nuclear receptor subfamily 5 group A member 1): 46,XY complete gonadal dysgenesis (ORPHA:242, very frequent)
- AKR1C4 (aldo-keto reductase family 1 member C4): 46,XY disorder of sex development due to testicular 17,20-desmolase deficiency (OMIM:614279)
- CYP11A1 (cytochrome P450 family 11 subfamily A member 1): 46,XY difference of sex development-adrenal insufficiency due to CYP11A1 deficiency (ORPHA:168558, very frequent); Inherited isolated adrenal insufficiency due to partial CYP11A1 deficiency (ORPHA:289548, very frequent)
- CSPP1 (centrosome and spindle pole associated protein 1): Meckel syndrome (ORPHA:564, occasional)
- NR0B1 (nuclear receptor subfamily 0 group B member 1): 46,XY complete gonadal dysgenesis (ORPHA:242, very frequent)
- CYP17A1 (cytochrome P450 family 17 subfamily A member 1): congenital adrenal hyperplasia due to 17-alpha-hydroxylase deficiency (OMIM:202110); 46,XY difference of sex development due to isolated 17,20-lyase deficiency (ORPHA:90796, occasional)
- AMH (anti-Mullerian hormone): Persistent Müllerian duct syndrome (ORPHA:2856, frequent)
- RPGRIP1L (RPGRIP1 like): Meckel syndrome (ORPHA:564, occasional)
- WT1 (WT1 transcription factor): Meacham Winn Culler Syndrome (OMIM:608978, 13/13); Denys-Drash syndrome (OMIM:194080, 1/1); Frasier syndrome (ORPHA:347, obligate); 3 more
- TMEM237 (transmembrane protein 237): Meckel syndrome (ORPHA:564, occasional)
- CC2D2A (coiled-coil and C2 domain containing 2A): Meckel syndrome (ORPHA:564, occasional)
- HSD3B2 (hydroxy-delta-5-steroid dehydrogenase, 3 beta- and steroid delta-isomerase 2): congenital adrenal hyperplasia due to 3-beta-hydroxysteroid dehydrogenase deficiency (OMIM:201810); Congenital adrenal hyperplasia due to 3-beta-hydroxysteroid dehydrogenase deficiency (ORPHA:90791, occasional)
- TXNDC15 (thioredoxin domain containing 15): Meckel syndrome (ORPHA:564, occasional)
- TMEM107 (transmembrane protein 107): Meckel syndrome (ORPHA:564, occasional)
- MAP3K1 (mitogen-activated protein kinase kinase kinase 1): 46,XY complete gonadal dysgenesis (ORPHA:242, very frequent)
- TMEM67 (transmembrane protein 67): Meckel syndrome (ORPHA:564, occasional)
- TCTN1 (tectonic family member 1): Meckel syndrome (ORPHA:564, occasional)
- HSD17B3 (hydroxysteroid 17-beta dehydrogenase 3): 46,XY difference of sex development due to 17-beta-hydroxysteroid dehydrogenase 3 deficiency (ORPHA:752, very frequent); 46,XY disorder of sex development due to 17-beta-hydroxysteroid dehydrogenase 3 deficiency (OMIM:264300)
- SOX9 (SRY-box transcription factor 9): Campomelic dysplasia (ORPHA:140, frequent); 46,XY complete gonadal dysgenesis (ORPHA:242, very frequent)
- CEP290 (centrosomal protein 290): Meckel syndrome (ORPHA:564, occasional)
- AKR1C2 (aldo-keto reductase family 1 member C2): 46,XY disorder of sex development due to testicular 17,20-desmolase deficiency (OMIM:614279)
- AMHR2 (anti-Mullerian hormone receptor type 2): Persistent Müllerian duct syndrome (ORPHA:2856, frequent)
- SRY (sex determining region Y): 46,XY sex reversal 1 (OMIM:400044); 46,XY complete gonadal dysgenesis (ORPHA:242, very frequent)
- DHH (desert hedgehog signaling molecule): 46,XY complete gonadal dysgenesis (ORPHA:242, very frequent)
- TMEM216 (transmembrane protein 216): Meckel syndrome (ORPHA:564, occasional)
- TCTN2 (tectonic family member 2): Meckel syndrome (ORPHA:564, occasional)
- TMEM231 (transmembrane protein 231): Meckel syndrome (ORPHA:564, occasional)
- ATRX (ATRX chromatin remodeler): X-linked alpha-thalassemia-intellectual disability syndrome (ORPHA:847, very frequent)

Identifier: HP:0000037
Parent terms: is a Abnormal male external genitalia morphology
